Organism: Schizosaccharomyces pombe
Source: PomBase single-locus phenotype annotations

Genes whose perturbation gives this phenotype (2):
- fim1 (fimbrin): fim1delta (deletion, microscopy) PMID:21832151
- myo1 (myosin I myo1): myo1delta (deletion, microscopy) PMID:21832151

Phenotype: decreased protein localization to prospore membrane during meiosis II with protein mislocalized to plasma membrane
A cell phenotype in which the localization of a protein to the prospore membrane is decreased, and the protein is instead present in the plasma membrane, during the second meiotic nuclear division.
Identifier: FYPO:0004444
Synonyms: decreased protein localisation to prospore membrane during meiosis II with protein mislocalized to plasma membrane; decreased protein localization to forespore membrane during meiosis II with protein mislocalized to plasma membrane; decreased protein localization to prospore membrane during second meiotic nuclear division with protein mislocalized to plasma membrane; reduced protein localization to prospore membrane during meiosis II with protein mislocalized to plasma membrane
Parent terms: is a abnormal protein localization during meiosis; is a decreased protein localization to prospore membrane
